# etoposide

Organism: Homo sapiens
Source: Harmonizome dataset Phosphosite Textmining Biological Term Annotations
Set type: biological term
Association: protein-biological term associations by occurrence of biological term in abstracts of publications describing phosphosite on protein
Measurement: association by text-mining

A furonaphthodioxole that has formula C29H32O13. (Chemical Entities of Biological Interest Ontology, CHEBI_4911)

Genes (57):
ABL1, ACACA, AKT1, ATM, BAD, BAK1, BAX, BCL2, BCL2L1, BCL2L11, BID, BRCA2, CCDC6, CDC25C, CDK1, CHEK1, CHEK2, COP1, CREB1, DYRK2, E2F1, E2F3, FOXM1, FOXO1, FOXO3,
GSK3A, GSK3B, H2AX, HMGA1, IKBKG, JUN, KRT8, MAPK14, MAPK8, MCM2, MDM2, MTOR, MYOD1, NFKBIA, PDPK1, PPP2R5A, PRKAA1, PRKCD, PRKCZ, PTK2, RAD9A, RB1, RELA, RPA2, RPS6,
RPS6KB1, STAT1, STAT3, TOP2A, TP53, VRK1, WWOX
